Relations of Homo sapiens PIGP in MSigDB transcription factor motif sets, through Pathway Commons

PIGP has its expression controlled by CEBPA; CUX1; NF1.